Organism: Homo sapiens
Source: Harmonizome dataset DisGeNET Gene-Disease Associations
Set type: disease
Association: gene-disease associations curated from genetic association studies
Measurement: genetic association by data aggregation from genome-wide association and other genetic association studies

Genes (147):
- EIF4EBP1 (eukaryotic translation initiation factor 4E binding protein 1)
- FKBP1A (FKBP prolyl isomerase 1A)
- JAK2 (Janus kinase 2)
- FGF2 (fibroblast growth factor 2)
- ITPR3 (inositol 1,4,5-trisphosphate receptor type 3)
- POC1B (POC1 centriolar protein B)
- GSK3B (glycogen synthase kinase 3 beta)
- TSC2 (TSC complex subunit 2)
- TAL1 (TAL bHLH transcription factor 1, erythroid differentiation factor)
- AQP1 (aquaporin 1 (Colton blood group))
- TSC1 (TSC complex subunit 1)
- SLC35A1 (solute carrier family 35 member A1)
- PIP5K1A (phosphatidylinositol-4-phosphate 5-kinase type 1 alpha)
- IGF1 (insulin like growth factor 1)
- NTS (neurotensin)
- MFAP1 (microfibril associated protein 1)
- SMAD3 (SMAD family member 3)
- PRRT2 (proline rich transmembrane protein 2)
- CASP3 (caspase 3)
- PRKCA (protein kinase C alpha)
- PIK3CD (phosphatidylinositol-4,5-bisphosphate 3-kinase catalytic subunit delta)
- AHSA1 (activator of HSP90 ATPase activity 1)
- EGFR (epidermal growth factor receptor)
- PIK3CB (phosphatidylinositol-4,5-bisphosphate 3-kinase catalytic subunit beta)
- KIF3A (kinesin family member 3A)
- GAL3ST1 (galactose-3-O-sulfotransferase 1)
- KCNA5 (potassium voltage-gated channel subfamily A member 5)
- CDK5 (cyclin dependent kinase 5)
- PREP (prolyl endopeptidase)
- RNF19A (ring finger protein 19A, RBR E3 ubiquitin protein ligase)
- ANO1 (anoctamin 1)
- KIAA0319 (KIAA0319)
- CUX1 (cut like homeobox 1)
- CRK (CRK proto-oncogene, adaptor protein)
- PTPN22 (protein tyrosine phosphatase non-receptor type 22)
- PDK1 (pyruvate dehydrogenase kinase 1)
- POSTN (periostin)
- PTEN (phosphatase and tensin homolog)
- PTH (parathyroid hormone)
- PRKD1 (protein kinase D1)
- SLC12A2 (solute carrier family 12 member 2)
- TPO (thyroid peroxidase)
- MAPK1 (mitogen-activated protein kinase 1)
- ANKS3 (ankyrin repeat and sterile alpha motif domain containing 3)
- KRT7 (keratin 7)
- FABP1 (fatty acid binding protein 1)
- ITPR1 (inositol 1,4,5-trisphosphate receptor type 1)
- XBP1 (X-box binding protein 1)
- GPSM1 (G protein signaling modulator 1)
- IFT88 (intraflagellar transport 88)
- GRM5 (glutamate metabotropic receptor 5)
- CCN2 (cellular communication network factor 2)
- PAX2 (paired box 2)
- CTNNB1 (catenin beta 1)
- FNIP1 (folliculin interacting protein 1)
- RUNX1 (RUNX family transcription factor 1)
- SLC9A5 (solute carrier family 9 member A5)
- POLDIP2 (DNA polymerase delta interacting protein 2)
- MINDY4 (MINDY lysine 48 deubiquitinase 4)
- SLC2A1 (solute carrier family 2 member 1)
- CASZ1 (castor zinc finger 1)
- NKX2-1 (NK2 homeobox 1)
- PPARG (peroxisome proliferator activated receptor gamma)
- RNASEH2C (ribonuclease H2 subunit C)
- CACNG3 (calcium voltage-gated channel auxiliary subunit gamma 3)
- STX1B (syntaxin 1B)
- ABCC8 (ATP binding cassette subfamily C member 8)
- CFI (complement factor I)
- SRC (SRC proto-oncogene, non-receptor tyrosine kinase)
- PKD2 (polycystin 2, transient receptor potential cation channel)
- PTMA (prothymosin alpha)
- HNF1B (HNF1 homeobox B)
- RANGAP1 (Ran GTPase activating protein 1)
- NOTCH3 (notch receptor 3)
- LCN2 (lipocalin 2)
- NEK8 (NIMA related kinase 8)
- PAEP (progestagen associated endometrial protein)
- RACK1 (receptor for activated C kinase 1)
- FN1 (fibronectin 1)
- AQP3 (aquaporin 3 (Gill blood group))
- ADRB1 (adrenoceptor beta 1)
- F10 (coagulation factor X)
- AVPR2 (arginine vasopressin receptor 2)
- EGF (epidermal growth factor)
- CTSL (cathepsin L)
- CFTR (CF transmembrane conductance regulator)
- APP (amyloid beta precursor protein)
- VEGFA (vascular endothelial growth factor A)
- GULP1 (GULP PTB domain containing engulfment adaptor 1)
- SELE (selectin E)
- SPHK1 (sphingosine kinase 1)
- ABCC11 (ATP binding cassette subfamily C member 11)
- HNF1A (HNF1 homeobox A)
- KDR (kinase insert domain receptor)
- AVP (arginine vasopressin)
- PKLR (pyruvate kinase L/R)
- GPER1 (G protein-coupled estrogen receptor 1)
- TRPV1 (transient receptor potential cation channel subfamily V member 1)
- AKT1 (AKT serine/threonine kinase 1)
- MAPK14 (mitogen-activated protein kinase 14)
- PIK3CG (phosphatidylinositol-4,5-bisphosphate 3-kinase catalytic subunit gamma)
- ANKS6 (ankyrin repeat and sterile alpha motif domain containing 6)
- OR10A4 (olfactory receptor family 10 subfamily A member 4)
- EXOC5 (exocyst complex component 5)
- AIMP2 (aminoacyl tRNA synthetase complex interacting multifunctional protein 2)
- PCYT1A (phosphate cytidylyltransferase 1A, choline)
- CHRNA4 (cholinergic receptor nicotinic alpha 4 subunit)
- SSTR5 (somatostatin receptor 5)
- PKHD1 (PKHD1 ciliary IPT domain containing fibrocystin/polyductin)
- BDNF (brain derived neurotrophic factor)
- EPHA3 (EPH receptor A3)
- KCNA6 (potassium voltage-gated channel subfamily A member 6)
- INPP5E (inositol polyphosphate-5-phosphatase E)
- TNF (tumor necrosis factor)
- STAT3 (signal transducer and activator of transcription 3)
- PIK3CA (phosphatidylinositol-4,5-bisphosphate 3-kinase catalytic subunit alpha)
- PIK3R4 (phosphoinositide-3-kinase regulatory subunit 4)
- HP (haptoglobin)
- PKD1 (polycystin 1, transient receptor potential channel interacting)
- AQP2 (aquaporin 2)
- BCL2 (BCL2 apoptosis regulator)
- REN (renin)
- GPR50 (G protein-coupled receptor 50)
- APRT (adenine phosphoribosyltransferase)
- SST (somatostatin)
- CCL2 (C-C motif chemokine ligand 2)
- PKD2L1 (polycystin 2 like 1, transient receptor potential cation channel)
- KCNA1 (potassium voltage-gated channel subfamily A member 1)
- STK11 (serine/threonine kinase 11)
- MAPK3 (mitogen-activated protein kinase 3)
- CLCN1 (chloride voltage-gated channel 1)
- CACNA1A (calcium voltage-gated channel subunit alpha1 A)
- MTOR (mechanistic target of rapamycin kinase)
- KIAA0319L (KIAA0319 like)
- PKD1L3 (polycystin 1 like 3, transient receptor potential channel interacting)
- TRAF3 (TNF receptor associated factor 3)
- TGFA (transforming growth factor alpha)
- ACTB (actin beta)
- MMP9 (matrix metallopeptidase 9)
- ACE (angiotensin I converting enzyme)
- SGCE (sarcoglycan epsilon)
- PLEK (pleckstrin)
- GRAP2 (GRB2 related adaptor protein 2)
- SCLY (selenocysteine lyase)
- COMT (catechol-O-methyltransferase)
- YAP1 (Yes1 associated transcriptional regulator)
- PRKCB (protein kinase C beta)

Gene list: Episodic Kinesigenic Dyskinesia
Link: https://www.disgenet.org/browser/0/1/0/C1970238
